Organism: Homo sapiens
Source: miEAA, GO Annotations indirect mature

microRNAs (342):
hsa-miR-4433b-3p hsa-miR-30d-3p hsa-miR-606 hsa-miR-320a-3p hsa-miR-6756-5p hsa-miR-25-3p hsa-miR-1293 hsa-miR-1233-3p hsa-miR-106a-3p hsa-miR-6813-5p hsa-miR-3926 hsa-miR-582-5p hsa-miR-15b-5p hsa-miR-20a-5p hsa-miR-6806-5p hsa-miR-6788-5p hsa-miR-6730-3p hsa-miR-4701-3p hsa-miR-595 hsa-miR-585-5p hsa-miR-92a-3p hsa-miR-7151-3p hsa-miR-186-5p hsa-miR-4774-5p hsa-miR-3940-3p
hsa-miR-518a-5p hsa-miR-520f-3p hsa-miR-4524b-3p hsa-miR-20b-5p hsa-miR-19b-3p hsa-miR-6850-3p hsa-miR-3978 hsa-miR-515-5p hsa-miR-9-5p hsa-miR-3159 hsa-miR-5688 hsa-miR-5584-3p hsa-miR-1248 hsa-miR-548as-3p hsa-miR-610 hsa-miR-200b-3p hsa-miR-147a hsa-miR-4768-5p hsa-miR-363-3p hsa-miR-526b-3p hsa-miR-3065-5p hsa-miR-6770-5p hsa-miR-4755-5p hsa-miR-4316 hsa-miR-6867-5p
hsa-miR-3660 hsa-miR-654-5p hsa-miR-130b-3p hsa-miR-1283 hsa-let-7d-5p hsa-miR-4670-3p hsa-miR-7703 hsa-miR-4438 hsa-miR-200c-3p hsa-miR-4778-3p hsa-miR-374a-5p hsa-miR-4699-3p hsa-miR-146b-5p hsa-miR-223-3p hsa-miR-29b-3p hsa-miR-519a-3p hsa-miR-26a-1-3p hsa-miR-193a-3p hsa-miR-541-3p hsa-miR-4649-3p hsa-miR-1301-3p hsa-miR-222-5p hsa-miR-30b-5p hsa-miR-1236-3p hsa-miR-16-5p
hsa-miR-106a-5p hsa-miR-196b-5p hsa-miR-30c-1-3p hsa-miR-655-3p hsa-miR-548u hsa-miR-1250-3p hsa-miR-1276 hsa-miR-3153 hsa-miR-21-5p hsa-miR-301a-3p hsa-miR-30e-3p hsa-miR-196a-5p hsa-miR-7849-3p hsa-miR-29b-2-5p hsa-miR-6512-3p hsa-miR-34a-5p hsa-miR-4429 hsa-miR-519e-5p hsa-miR-5189-3p hsa-miR-624-3p hsa-miR-1237-3p hsa-miR-211-5p hsa-miR-450b-5p hsa-miR-373-3p hsa-miR-26b-5p
hsa-miR-155-3p hsa-miR-1185-1-3p hsa-miR-214-3p hsa-miR-1227-3p hsa-miR-3661 hsa-miR-30a-3p hsa-miR-193b-3p hsa-miR-204-5p hsa-miR-500a-3p hsa-miR-302d-3p hsa-miR-570-3p hsa-miR-4793-3p hsa-miR-636 hsa-miR-6739-5p hsa-miR-6879-5p hsa-miR-130a-3p hsa-miR-301b-3p hsa-miR-495-3p hsa-miR-601 hsa-miR-519c-3p hsa-miR-8085 hsa-miR-6832-5p hsa-miR-671-5p hsa-miR-29b-1-5p hsa-miR-4327
hsa-miR-527 hsa-miR-449a hsa-miR-215-5p hsa-miR-320b hsa-miR-548at-3p hsa-miR-452-5p hsa-miR-1180-3p hsa-miR-6875-3p hsa-miR-142-5p hsa-miR-34b-5p hsa-miR-101-3p hsa-miR-3129-5p hsa-miR-6085 hsa-miR-1185-2-3p hsa-miR-6769a-5p hsa-miR-3143 hsa-miR-7159-5p hsa-miR-6769b-5p hsa-miR-7162-3p hsa-miR-5590-3p hsa-miR-372-3p hsa-miR-6871-5p hsa-miR-6893-5p hsa-miR-616-3p hsa-miR-6736-5p
hsa-miR-380-5p hsa-miR-4490 hsa-miR-544b hsa-miR-302c-5p hsa-miR-26a-2-3p hsa-miR-92a-2-5p hsa-miR-548ah-5p hsa-miR-5047 hsa-miR-574-5p hsa-miR-4675 hsa-miR-4436b-3p hsa-miR-409-3p hsa-miR-4741 hsa-miR-1289 hsa-miR-548ap-3p hsa-miR-19b-1-5p hsa-miR-3130-5p hsa-miR-18a-5p hsa-miR-17-3p hsa-miR-199a-3p hsa-miR-423-3p hsa-miR-34c-5p hsa-miR-6720-5p hsa-miR-145-5p hsa-miR-1225-3p
hsa-miR-4482-5p hsa-miR-4263 hsa-miR-185-5p hsa-miR-195-5p hsa-miR-4632-5p hsa-miR-3684 hsa-miR-517-5p hsa-miR-202-5p hsa-miR-877-3p hsa-miR-367-3p hsa-miR-4778-5p hsa-miR-630 hsa-miR-549a-3p hsa-miR-302c-3p hsa-miR-6758-3p hsa-miR-6731-5p hsa-miR-631 hsa-miR-6833-3p hsa-miR-23b-5p hsa-miR-32-5p hsa-miR-623 hsa-miR-302b-3p hsa-miR-520a-3p hsa-miR-185-3p hsa-miR-363-5p
hsa-miR-6745 hsa-miR-17-5p hsa-miR-6827-3p hsa-miR-2052 hsa-miR-548ay-3p hsa-miR-766-3p hsa-miR-519d-3p hsa-miR-7974 hsa-miR-7843-5p hsa-miR-129-2-3p hsa-miR-183-5p hsa-miR-106b-5p hsa-miR-484 hsa-miR-6743-3p hsa-miR-6871-3p hsa-miR-29a-3p hsa-miR-342-3p hsa-miR-4305 hsa-miR-222-3p hsa-miR-1200 hsa-miR-508-5p hsa-miR-129-5p hsa-miR-563 hsa-miR-320d hsa-miR-3127-5p
hsa-miR-6716-5p hsa-miR-548t-3p hsa-miR-4668-5p hsa-miR-3609 hsa-miR-30c-2-3p hsa-miR-370-3p hsa-miR-6805-3p hsa-miR-3922-5p hsa-miR-450a-1-3p hsa-miR-576-5p hsa-miR-767-5p hsa-miR-590-5p hsa-miR-6748-5p hsa-miR-6807-5p hsa-miR-129-1-3p hsa-miR-142-3p hsa-miR-6759-3p hsa-miR-940 hsa-miR-221-3p hsa-miR-6758-5p hsa-miR-29c-3p hsa-miR-1910-3p hsa-miR-6895-3p hsa-miR-19a-3p hsa-miR-449c-5p
hsa-miR-93-5p hsa-miR-548aa hsa-miR-9500 hsa-miR-6134 hsa-miR-296-5p hsa-miR-216a-5p hsa-miR-27a-3p hsa-miR-320c hsa-miR-449b-5p hsa-miR-6735-5p hsa-miR-4452 hsa-miR-4324 hsa-miR-92b-3p hsa-miR-5684 hsa-miR-33a-3p hsa-miR-5681a hsa-miR-16-1-3p hsa-miR-423-5p hsa-miR-4483 hsa-miR-340-3p hsa-miR-6808-5p hsa-miR-576-3p hsa-miR-8063 hsa-miR-335-5p hsa-miR-137-3p
hsa-miR-27b-3p hsa-miR-3121-3p hsa-miR-548c-3p hsa-miR-488-3p hsa-miR-6777-3p hsa-miR-4764-3p hsa-let-7f-2-3p hsa-miR-6868-3p hsa-miR-5006-3p hsa-miR-3200-5p hsa-miR-183-3p hsa-miR-6826-3p hsa-miR-4780 hsa-miR-6832-3p hsa-miR-7161-5p hsa-miR-192-5p hsa-miR-4753-3p hsa-miR-4295 hsa-miR-6895-5p hsa-miR-6733-5p hsa-miR-6766-5p hsa-miR-199b-5p hsa-miR-1253 hsa-miR-5691 hsa-miR-519b-3p
hsa-miR-452-3p hsa-miR-1262 hsa-miR-4799-5p hsa-miR-4796-3p hsa-miR-4732-5p hsa-miR-6818-5p hsa-miR-4526 hsa-miR-3184-5p hsa-miR-1827 hsa-miR-218-5p hsa-miR-8485 hsa-miR-2682-5p hsa-miR-6165 hsa-miR-3918 hsa-miR-6878-5p hsa-miR-124-3p hsa-miR-500b-3p hsa-miR-4719 hsa-miR-505-3p hsa-miR-6856-5p hsa-miR-3666 hsa-miR-6719-3p hsa-miR-199b-3p hsa-miR-1178-5p hsa-miR-6885-3p
hsa-miR-377-3p hsa-miR-3942-3p hsa-miR-6873-5p hsa-miR-577 hsa-miR-4504 hsa-miR-181c-5p hsa-miR-3121-5p hsa-miR-5682 hsa-miR-561-5p hsa-miR-130b-5p hsa-miR-583 hsa-miR-6511a-5p hsa-miR-454-3p hsa-miR-6809-3p hsa-miR-551b-5p hsa-miR-6849-3p hsa-miR-4660

microRNA set: embryonic hemopoiesis (GO:0035162)
